microRNA family: miR-183-5p.2
Species: Mus musculus
Database: TargetScan Mouse
Method: predicted from conserved seed matches in 3' UTRs; 8mer sites are usually the strongest, then 7mer-m8 and 7mer-A1

Predicted targets whose best site is 7mer-1a (252):
Abl1, Adgrb3, Ajap1, Ankib1, Ankrd27, Ankrd52, Arhgap24, Arhgef12, Arid5b, Arpp19, Ash1l, Atf7ip, Atg13, Atg9a, Atp2b4, Azin1, Bcr, Bicd2, Bicral, Brpf3, Brwd1, Brwd3, Bsdc1, Cables1, Cacna1c,
Cacna2d2, Cacna2d4, Cacnb1, Capns1, Casp2, Cbx5, Ccdc88c, Cdc42bpg, Cdh7, Cdk5r2, Cdyl2, Cep170, Cers5, Chic1, Chst1, Chst10, Cnnm3, Cnot9, Cpeb1, Csrnp1, Ctnnd1, Ctsb, Cul4a, Cygb, Cyrib,
Ddah1, Dgkh, Dhcr24, Dlat, Dnaaf9, Dock1, E2f5, Echdc1, Eif4ebp2, Eif5, Epb41l3, Erc2, Erlin1, Etv3, Evi5l, Ext1, Faf2, Fam135b, Fam81a, Fbxo41, Fbxw11, Fhl1, Fosl2, Foxf2, Foxk2,
Foxp2, Frmpd4, Fut9, Fyn, Fzd9, G6pc2, Gabpb2, Galnt2, Gap43, Gdnf, Ggcx, Gid4, Gm20388, Gm28635, Gnai3, Gpm6a, Grhl2, Grm5, Gulp1, Hdac7, Hook3, Hspa2, Igf2bp1, Igsf11, Ina,
Inpp5a, Insig2, Iqsec1, Irf6, Jazf1, Jmjd6, Jpt2, Kctd16, Kpnb1, Lcp1, Ldb2, Ldlrad4, Lmtk3, Lnx2, Lrch2, Luzp1, Maco1, Magi3, Map2k1, Map3k3, Mdm4, Mfhas1, Mob1b, Mtdh, Mtmr12,
Mtmr3, Mtor, Mtss1, Myo16, Myrip, Nanos1, Nat8l, Nexmif, Nhlh2, Nipbl, Npnt, Nptx2, Ogt, Ovol1, Oxsr1, Pacs1, Pappa, Pde8b, Pgap1, Pggt1b, Phactr4, Phf10, Phf20l1, Phip, Plagl1,
Plch1, Plekhm1, Plod2, Plpbp, Pnpla8, Ppp1r12c, Ppp1r9b, Ppp2r3a, Prdm16, Prkar1a, Prkce, Prrt3, Prrx1, Prtg, Ptp4a1, Pura, Rab21, Rab23, Rab27a, Rab8b, Ralgps1, Rap2b, Rapgef4, Rbm25, Rdh10,
Rims4, Rnf139, Rnf152, Rps12, Rps6ka6, Rufy2, Rundc3b, Scaf11, Scamp3, Scyl3, Sec62, Secisbp2l, Sema6a, Sesn3, Sh3bp5, Sh3kbp1, Shc1, Slain2, Slc12a5, Slc12a6, Slc16a13, Slc16a7, Slc16a9, Slc1a1, Slc24a4,
Slc25a25, Slc25a42, Slc7a8, Snx16, Snx29, Sort1, Spast, Spen, Spin1, Spsb1, Ssc4d, St7, Stard7, Stk17b, Stk35, Stmn2, Stn1, Tacc1, Tbl1x, Tgfbr1, Tll1, Tmem145, Tmem163, Tmem170b, Tmem198,
Tmem203, Tmx1, Tmx4, Tnik, Tns3, Trib3, Trim71, Tsku, Ttyh3, Uck2, Ugt8a, Umad1, Usf3, Usp45, Vangl2, Vat1, Wdr82, Wipi2, Xiap, Yipf4, Zbtb1, Zdhhc17, Zfand5, Zfhx4, Zfp609,
Zhx1, Zic2

Predicted targets whose best site is 7mer-m8 (199):
4930544G11Rik, Aak1, Abtb3, Adat1, Adcy6, Adcy9, Adgrl1, Ago2, Aktip, Alk, Ammecr1l, Ankrd28, Appbp2, Arf1, Arhgef37, Arl8b, Armc1, Asxl3, Atp13a3, Bcap31, Bclaf1, Bmp2k, Btg1, Cacna1e, Cadm2,
Camta1, Cavin2, Ccp110, Cep97, Chd2, Chd5, Chml, Chmp7, Cnot6, Cobl, Col25a1, Cplx3, Cstf2, Cul2, Cyb561d1, Dag1, Dars1, Dcun1d3, Ddit4, Depdc5, Dgki, Dip2a, Dlg2, Dusp10, Dusp18,
Ecpas, Ei24, Epha7, Erbin, Esrra, Fam171a1, Fgd1, Fndc3a, Foxj3, Foxn2, Foxp1, Gatad2b, Gbp7, Ggt7, Gjd2, Gpr107, Hectd2, Hmgb1, I0C0044D17Rik, Irs1, Kbtbd7, Kcnj10, Kcnj14, Kcnk10, Klhl28,
Klhl32, L2hgdh, Las1l, Lhfpl2, Lmo3, Lrig2, Lrrc7, Lsm11, Mal2, Map2, Map3k13, Map3k4, Mapk8ip1, Marchf4, Mbnl1, Mecom, Mef2c, Meioc, Mllt6, Mrtfa, Mtf1, Mtmr6, Neurod2, Nme4, Npc2,
Nsfl1c, Nudt4, Nxph1, Orai1, Osbpl8, Pafah1b1, Pag1, Pam, Pdcd4, Pdgfd, Phf21a, Pigx, Pkp4, Plag1, Plagl2, Plcb4, Plekhm3, Plekho1, Plpp5, Podxl, Ppm1e, Ppp1r9a, Prkci, Prr14l, Psen2,
Ptpn12, Rab11b, Rab11fip4, Rab9b, Rabgap1, Rap1a, Rap1b, Rbms1, Rfx3, Rgs14, Rhoa, Rnf138, Rnf169, Rnf19a, Samd4, Samtor, Scarf2, Sel1l, Serpinc1, Sidt2, Sin3a, Siral2, Slc16a4, Slc22a23, Slc2a13,
Slc30a9, Slc4a7, Slc5a3, Slc6a17, Slc8a2, Slitrk1, Smarca2, Smpd3, Snx13, Sppl2a, St8sia4, Stag2, Syvn1, Szrd1, Taf10, Tax1bp1, Tcf7l2, Tent4a, Tent5c, Thtpa, Tm4sf19, Tmem245, Tmod1, Tmsb4x, Tnr,
Togaram1, Tpm3-rs7, Trabd2b, Trim32, Trpc7, Ttc14, Txlna, Ube2b, Usp47, Vangl1, Wasf3, Wdr37, Whrn, Xpo6, Zbtb34, Zdhhc6, Zdhhc9, Zeb1, Zeb2, Zfp664, Zfp827, Zfyve26, Zscan26, Zzz3

Predicted targets whose best site is 8mer (209):
Abat, Abca1, Abcd1, Abi2, Acvr2a, Adam23, Adgra2, Ahr, Ankrd29, Ankrd45, Anxa13, Aqp5, Arpc5l, Atg16l1, Atxn1, Avil, B4galnt1, Bach2, Basp1, Baz1b, Bbx, Bcl2l11, Bpnt2, Brinp2, Btbd3,
Cabp1, Cacnb4, Cacng5, Camk2n1, Capn5, Cbx6, Cdc27, Cdc42bpb, Celf2, Celsr1, Celsr2, Cep170b, Clvs2, Cnot6l, Cog5, Col13a1, Coro2b, Cpeb4, Creb3l2, Csnk1d, Ctdsp1, Cxcl15, Dcaf10, Dchs1, Dennd2c,
Deptor, Disp2, Dlgap2, Dnajb12, Dpy19l3, Ebf3, Edem1, Eef1akmt2, Epha3, Epha5, Ephb2, Erp29, Ezr, Farp1, Fem1b, Fibcd1, Foxo1, Frs2, Gad2, Gan, Gga2, Gna11, Gnpda1, Gpm6b, Gria1,
Grid1, Grid2, Hbegf, Homer1, Hoxa5, Hspa13, Htr1b, Ids, Ipo9, Itpr2, Jam2, Jmjd1c, Kcnc2, Khdrbs1, Klhl7, Klhl8, Kras, L3hypdh, L3mbtl4, Lgr6, Lrig1, Lrrc28, Lrrtm2, Mab21l2, Map2k3,
Mdp1, Mfrp, Mitf, Morf4l1, Morf4l2, Mras, Mrgprf, Msn, Mtcl2, Muc19, Naa50, Nacc1, Nlgn2, Nova1, Nova2, Nudt2, Nus1, Or51ab3, Otop3, Paqr8, Pard3b, Patz1, Pdk2, Pet117, Piga,
Pik3c2a, Pik3ca, Plekha6, Plppr4, Plscr3, Pmepa1, Pou3f2, Ppm1f, Ppp3r1, Ppp4r3a, Prkg1, Psd2, Ptpn9, Rab30, Rab35, Rassf2, Rev1, Rgs2, Rhob, Rhpn2, Rictor, Riox1, Rnf183, Rnf217, Rsf1,
Rufy1, Ryk, Samd12, Sdc2, Sema3a, Septin11, Serpinb2, Sh2b3, Sh3pxd2b, Shox2, Slc10a3, Slc18a3, Slc1a2, Slc22a21, Slc22a5, Slc25a1, Slc35a1, Slc38a4, Slc39a1, Slco2b1, Slco4c1, Sox5, Sox6, Spata13, Specc1,
St3gal3, St3gal6, St6galnac3, St8sia3, Strbp, Tbc1d22b, Tbc1d24, Tbr1, Tbx1, Tbx15, Tcf4, Terb1, Tfdp2, Timm22, Tm9sf4, Tmbim6, Tmem121b, Tmem178b, Tnrc6b, Tpm2, Tut4, Ube2g1, Unc13c, Vamp3, Vat1l,
Xkr4, Xkr7, Zbtb41, Zcchc3, Zfp322a, Zfp36l1, Zfp449, Zfp704, Zhx2
